# ZNF526 (zinc finger protein 526)

Organism: Homo sapiens
Source: TransmiR v3, ChIP-seq

Level 1: binding at a predicted promoter (22):
hsa-mir-10395, hsa-mir-10398, hsa-mir-1180, hsa-mir-12136, hsa-mir-1302-10, hsa-mir-1302-3, hsa-mir-146b, hsa-mir-191, hsa-mir-193b, hsa-mir-335, hsa-mir-3609, hsa-mir-365a, hsa-mir-425, hsa-mir-4485, hsa-mir-4638, hsa-mir-4746, hsa-mir-4793, hsa-mir-5703, hsa-mir-5787, hsa-mir-6796, hsa-mir-6859-2, hsa-mir-7-3

Level 2: binding at a promoter supported by high-throughput data (36):
hsa-mir-1226, hsa-mir-1273c, hsa-mir-1294, hsa-mir-1825, hsa-mir-186, hsa-mir-3115, hsa-mir-3179-1, hsa-mir-3179-4, hsa-mir-4448, hsa-mir-4504, hsa-mir-4512, hsa-mir-4647, hsa-mir-4721, hsa-mir-4723, hsa-mir-5091, hsa-mir-548e, hsa-mir-6125, hsa-mir-6501, hsa-mir-6516, hsa-mir-6739, hsa-mir-6748, hsa-mir-6758, hsa-mir-6780b, hsa-mir-6781, hsa-mir-6798,
hsa-mir-6802, hsa-mir-6803, hsa-mir-6804, hsa-mir-6816, hsa-mir-6852, hsa-mir-6853, hsa-mir-6859-3, hsa-mir-6864, hsa-mir-6865, hsa-mir-6874, hsa-mir-762
